Set: GOMF_PHOSPHATIDYLINOSITOL_MONOPHOSPHATE_PHOSPHATASE_ACTIVITY
Species: Homo sapiens
Database: MSigDB 2026.2.Hs, GO molecular function
Description: phosphatidylinositol monophosphate phosphatase activity
Exact source: GO:0052744

Members (16):
- FIG4 (FIG4 phosphoinositide 5-phosphatase)
- INPP5F (inositol polyphosphate-5-phosphatase F)
- MTM1 (myotubularin 1)
- MTMR1 (myotubularin related protein 1)
- MTMR14 (myotubularin related protein 14)
- MTMR2 (myotubularin related protein 2)
- MTMR3 (myotubularin related protein 3)
- MTMR4 (myotubularin related protein 4)
- MTMR6 (myotubularin related protein 6)
- MTMR7 (myotubularin related protein 7)
- MTMR8 (myotubularin related protein 8)
- PTEN (phosphatase and tensin homolog)
- PTPMT1 (protein tyrosine phosphatase mitochondrial 1)
- SACM1L (SAC1 like phosphatidylinositide phosphatase)
- SYNJ1 (synaptojanin 1)
- SYNJ2 (synaptojanin 2)
